Organism: Homo sapiens
Source: Harmonizome dataset PFOCR Pathway Figure Associations 2023
Set type: pathway

Genes (7):
- SMAD3 (SMAD family member 3)
- IL13RA1 (interleukin 13 receptor subunit alpha 1)
- TGFBR2 (transforming growth factor beta receptor 2)
- SMAD4 (SMAD family member 4)
- IL13RA2 (interleukin 13 receptor subunit alpha 2)
- SMAD2 (SMAD family member 2)
- SMAD7 (SMAD family member 7)

Set: PMC2796989__F1
Interleukin (IL)-13/transforming growth factor (TGF)B signalling pathways (Pathway Figure Optical Character Recognition, )
Study: PMC2796989
Link: https://pfocr.wikipathways.org/figures/PMC2796989__F1.html
